spastic paraplegia 81, autosomal recessive
Homo sapiens, GenCC gene-disease validity submissions

Identifier: MONDO:0032905

Genes (1):
- SELENOI (selenoprotein I): strong (autosomal recessive, G2P) PMID:28052917 PMID:29500230
